Median Cleft Lip And Palate
Homo sapiens, Harmonizome dataset DisGeNET Gene-Disease Associations

Cleft lip or palate affecting the midline region of the palate. (Human Phenotype Ontology, HP_0008501)

Link: https://www.disgenet.org/browser/0/1/0/C2750604
Set type: disease
Association: gene-disease associations curated from genetic association studies
Measurement: genetic association by data aggregation from genome-wide association and other genetic association studies

Genes (15):
- GLI2 (GLI family zinc finger 2)
- FZD2 (frizzled class receptor 2)
- FAM20C (FAM20C golgi associated secretory pathway kinase)
- PTCH1 (patched 1)
- LHX4 (LIM homeobox 4)
- POU1F1 (POU class 1 homeobox 1)
- SLC2A10 (solute carrier family 2 member 10)
- SIX3 (SIX homeobox 3)
- DVL1 (dishevelled segment polarity protein 1)
- HESX1 (HESX homeobox 1)
- DVL3 (dishevelled segment polarity protein 3)
- TGIF1 (TGFB induced factor homeobox 1)
- WNT5A (Wnt family member 5A)
- OTX2 (orthodenticle homeobox 2)
- PROP1 (PROP paired-like homeobox 1)
